# Leaflet of membrane bilayer

Organism: Homo sapiens
Source: Enrichr library Jensen COMPARTMENTS
Set type: proteins located in a subcellular compartment
Resource: http://compartments.jensenlab.org/

Genes (46):
SLC5A1 XK ATN1 IFT172 NT5M NMUR2 ANO1 CTSA IDH1 CACNA1A VTI1B CTSC ATP7B ZBTB32 PRF1 HSD17B12 ANO6 PRPH2 SPTLC1 ANXA5 DGKA ATP1A2 PLIN1 SNAP25 ABCB1
TET2 ATP13A2 LOXL1 ADRB2 ESD TCF20 IDH2 ADSL MFGE8 ATP7A ATP1A3 GLTP TAFAZZIN VTRNA1 CLDN1 SPESP1 ABCB4 SLC9A1 DGKQ CLDN5 DPEP1
